Organism: Homo sapiens
Source: Harmonizome dataset GeneRIF Biological Term Annotations
Set type: biological term
Association: gene-biological term associations from literature-supported statements describing functions of genes
Measurement: association by literature curation

Genes (93):
WFDC2 KCNN4 CALB2 EDN1 MUC5AC STAR FGF2 MUC3A PDK2 CCND1 KIF17 IGF1 SLC12A2 CAV1 HEPACAM MSLN HES1 NOTCH2 TSC2 EDNRA ALDH1A3 MYH10 HSPG2 SFTPC EPOR
LAMA2 CEL NR3C2 VHL VEGFA NOTCH1 FOXC2 HNF1B TNFRSF11B MMP1 TNFSF11 OFD1 TNFRSF11A LAMA1 FLCN IL6 CFTR AURKA MLC1 DSG3 MUC16 EPO DNTT HES5 REG1A
TREM2 MMP9 TSC1 PAX2 RS1 DLL1 FKRP SHH CDH11 SPAST LTF PAX8 OXTR CYP17A1 GNAS CDKN2A GJA1 AMH THPO UCN MTOR KRT17 PRKCSH WT1 KRAS
STAT3 PTCH1 SPP1 PKD2 HPSE PKD1 AR POMGNT1 MCL1 IGFBP3 SEC13 LINC00474 PAK1 CMD1B MMP2 CADM1 USP6 CA9

Gene set: cysts
